# developmental pigmentation

Organism: Homo sapiens
Source: Harmonizome dataset GO Biological Process Annotations 2015
Set type: biological process

The developmental process that results in the deposition of coloring matter in an organism, tissue or cell. (Gene Ontology, GO_0048066)

Genes (10):
ATP6AP2, BCL2L11, DCT, GNA11, GNAQ, HPS1, LEF1, PAX3, ZEB2, ZIC2

Link: http://amigo.geneontology.org/amigo/term/GO:0048066
